parasympathetic nervous system development
Bos taurus, Gene Ontology annotations

The process whose specific outcome is the progression of the parasympathetic nervous system over time, from its formation to the mature structure. The parasympathetic nervous system is one of the two divisions of the vertebrate autonomic nervous system. Parasympathetic nerves emerge cranially as pre ganglionic fibers from oculomotor, facial, glossopharyngeal and vagus and from the sacral region of the spinal cord. Most neurons are cholinergic and responses are mediated by muscarinic receptors. The parasympathetic system innervates, for example: salivary glands, thoracic and abdominal viscera, bladder and genitalia.

Identifier: GO:0048486
Parent terms: is a system development; is a animal gross anatomical part developmental process; part of autonomic nervous system development
Child terms with annotated genes: preganglionic parasympathetic fiber development (6)
Aspect: biological process
Evidence codes: IEA electronic annotation

Genes annotated directly (1):
- PHOX2B (paired like homeobox 2B): involved in, IEA

Further genes annotated to more specific terms (6):
EGR2 PHOX2A PLXNA3 NRP2 PLXNA4 TFAP2A
